Organism: Homo sapiens
Source: Enrichr library GO Biological Process 2026
Set type: genes annotated to a Gene Ontology biological process
Resource: http://www.geneontology.org/

Genes (17):
- AMIGO1 (adhesion molecule with Ig like domain 1)
- KCNH2 (potassium voltage-gated channel subfamily H member 2)
- EDN1 (endothelin 1)
- EDNRA (endothelin receptor type A)
- AKAP7 (A-kinase anchoring protein 7)
- KCNE5 (potassium voltage-gated channel subfamily E regulatory subunit 5)
- TOR2A (torsin family 2 member A)
- KCNQ1 (potassium voltage-gated channel subfamily Q member 1)
- KCNN4 (potassium calcium-activated channel subfamily N member 4)
- NOS1AP (nitric oxide synthase 1 adaptor protein)
- FHL1 (four and a half LIM domains 1)
- CTSS (cathepsin S)
- STAC (SH3 and cysteine rich domain)
- FLNA (filamin A)
- AKAP6 (A-kinase anchoring protein 6)
- NOS1 (nitric oxide synthase 1)
- KCNE1 (potassium voltage-gated channel subfamily E regulatory subunit 1)

Gene set: Positive Regulation of Cation Transmembrane Transport (GO:1904064)
